ribonucleoprotein complex localization
Homo sapiens, miEAA, miRPathDB GO Biological process mature

microRNAs (15):
- hsa-miR-1-3p
- hsa-miR-106b-3p
- hsa-miR-125b-5p
- hsa-miR-16-5p
- hsa-miR-186-5p
- hsa-miR-193b-3p
- hsa-miR-30a-3p
- hsa-miR-376a-2-5p
- hsa-miR-423-3p
- hsa-miR-517b-3p
- hsa-miR-517c-3p
- hsa-miR-5681a
- hsa-miR-615-3p
- hsa-miR-6833-5p
- hsa-miR-92a-3p
